Organism: Homo sapiens
Source: Harmonizome dataset GO Biological Process Annotations 2023
Set type: biological process
Association: gene-biological process associations from curated gene annotations
Measurement: association by literature curation

Genes (8):
SIN3A NRCAM GSK3B APOE DNM2 ABL1 OLFM1 CTTN

Set: regulation of extent of cell growth
Any process that modulates the extent of cell growth. (Gene Ontology, GO_0061387)
Link: http://amigo.geneontology.org/amigo/term/GO_0061387
